Organism: Homo sapiens
Source: Harmonizome dataset COMPARTMENTS Curated Protein Localization Evidence Scores
Set type: cellular component
Association: protein-cellular component associations by integrating evidence from manual literature curation
Measurement: association by literature curation

Genes (35):
AGXT, PRDX5, ABCD3, ACOT8, PEX5, PEX7, POMC, ECI2, CRAT, CROT, SCP2, FABP1, IDH1, GRHPR, FAR2, FAR1, DAO, CAT, BAAT, PHYH, AGPS, MLYCD, HSD17B4, ACOX2, ACOX3,
ACOX1, ACAA1, GNPAT, PAOX, AMACR, HACL1, HAO1, LONP2, IDE, PRDX1

Gene list: microbody lumen
The volume enclosed by the membranes of a microbody. (Gene Ontology, GO_0031907)
